Organism: Homo sapiens
Source: miEAA, miRWalk GO mature

microRNAs (67):
- hsa-miR-18a-5p
- hsa-miR-375-3p
- hsa-miR-26b-5p
- hsa-miR-199a-5p
- hsa-miR-516a-5p
- hsa-miR-34a-5p
- hsa-let-7a-5p
- hsa-miR-378a-3p
- hsa-miR-193b-3p
- hsa-miR-346
- hsa-miR-1229-3p
- hsa-miR-130b-3p
- hsa-miR-324-5p
- hsa-miR-92a-3p
- hsa-miR-155-5p
- hsa-let-7d-5p
- hsa-miR-20a-5p
- hsa-let-7b-5p
- hsa-miR-24-3p
- hsa-miR-125a-5p
- hsa-miR-148b-3p
- hsa-miR-374b-5p
- hsa-miR-30a-5p
- hsa-miR-26a-5p
- hsa-miR-340-5p
- hsa-miR-10b-5p
- hsa-miR-10a-3p
- hsa-miR-584-5p
- hsa-miR-16-5p
- hsa-miR-335-5p
- hsa-miR-183-5p
- hsa-miR-93-5p
- hsa-miR-221-3p
- hsa-miR-99a-5p
- hsa-miR-330-5p
- hsa-miR-370-3p
- hsa-miR-17-5p
- hsa-miR-138-5p
- hsa-miR-499a-5p
- hsa-miR-128-3p
- hsa-miR-20a-3p
- hsa-miR-423-3p
- hsa-miR-145-5p
- hsa-miR-29c-3p
- hsa-miR-223-3p
- hsa-miR-132-3p
- hsa-miR-196a-5p
- hsa-miR-615-3p
- hsa-miR-98-5p
- hsa-miR-126-3p
- hsa-miR-10a-5p
- hsa-miR-19a-3p
- hsa-miR-19b-3p
- hsa-miR-30a-3p
- hsa-miR-320a-3p
- hsa-miR-23b-3p
- hsa-miR-130a-3p
- hsa-miR-744-3p
- hsa-miR-29a-3p
- hsa-miR-124-3p
- hsa-miR-516a-3p
- hsa-miR-146a-5p
- hsa-let-7e-5p
- hsa-miR-1-3p
- hsa-miR-125b-5p
- hsa-miR-484
- hsa-miR-21-5p

microRNA set: GO0016525 negative regulation of angiogenesis
